microRNA set: positive regulation of telomerase activity (GO:0051973)
Species: Homo sapiens
Database: miEAA, GO Annotations indirect mature

microRNAs (806):
hsa-miR-130a-3p, hsa-miR-125b-1-3p, hsa-miR-6740-5p, hsa-miR-106b-5p, hsa-miR-8066, hsa-miR-5197-3p, hsa-miR-485-5p, hsa-miR-548j-3p, hsa-miR-4728-3p, hsa-miR-4762-5p, hsa-miR-1238-3p, hsa-miR-3927-5p, hsa-miR-4662b, hsa-miR-1304-5p, hsa-miR-20a-5p, hsa-miR-658, hsa-miR-6879-3p, hsa-miR-758-5p, hsa-miR-4716-3p, hsa-miR-548l, hsa-miR-6873-5p, hsa-miR-5590-5p, hsa-miR-30b-3p, hsa-miR-3928-3p, hsa-miR-548az-5p,
hsa-miR-6741-3p, hsa-miR-6511a-5p, hsa-miR-3688-5p, hsa-miR-4265, hsa-miR-4728-5p, hsa-miR-449a, hsa-miR-195-3p, hsa-miR-371a-5p, hsa-miR-216b-5p, hsa-miR-7111-5p, hsa-miR-626, hsa-miR-6743-5p, hsa-miR-1909-3p, hsa-miR-519b-3p, hsa-miR-548az-3p, hsa-miR-16-2-3p, hsa-miR-410-3p, hsa-miR-599, hsa-miR-3922-5p, hsa-miR-4726-3p, hsa-miR-4458, hsa-miR-6722-3p, hsa-miR-4316, hsa-miR-487b-3p, hsa-miR-132-3p,
hsa-miR-33a-3p, hsa-miR-34b-3p, hsa-miR-4463, hsa-miR-501-5p, hsa-miR-6732-3p, hsa-miR-10b-5p, hsa-miR-548a-5p, hsa-miR-6089, hsa-miR-6849-3p, hsa-miR-7973, hsa-miR-4765, hsa-miR-3681-3p, hsa-miR-885-5p, hsa-miR-4703-3p, hsa-miR-525-5p, hsa-miR-92a-2-5p, hsa-miR-3691-3p, hsa-miR-4639-3p, hsa-miR-6870-5p, hsa-miR-429, hsa-miR-4683, hsa-miR-541-3p, hsa-miR-300, hsa-miR-6892-3p, hsa-miR-7847-3p,
hsa-miR-372-5p, hsa-miR-7108-5p, hsa-miR-5089-5p, hsa-miR-151a-5p, hsa-miR-548ay-5p, hsa-miR-186-5p, hsa-miR-382-5p, hsa-miR-4756-5p, hsa-miR-4643, hsa-miR-656-3p, hsa-miR-3652, hsa-miR-371b-3p, hsa-miR-4474-3p, hsa-miR-6088, hsa-miR-1827, hsa-miR-1321, hsa-miR-520a-3p, hsa-miR-6789-3p, hsa-miR-148b-3p, hsa-miR-548ah-3p, hsa-miR-6763-5p, hsa-miR-1273h-5p, hsa-miR-4641, hsa-miR-6883-3p, hsa-miR-106b-3p,
hsa-miR-6895-3p, hsa-miR-6827-5p, hsa-miR-1182, hsa-miR-17-5p, hsa-miR-200a-5p, hsa-miR-1910-3p, hsa-miR-6807-5p, hsa-miR-301a-3p, hsa-miR-544b, hsa-miR-302a-3p, hsa-miR-20b-5p, hsa-miR-6857-3p, hsa-miR-216b-3p, hsa-miR-6853-5p, hsa-miR-539-5p, hsa-miR-152-3p, hsa-miR-5590-3p, hsa-miR-4509, hsa-miR-1245a, hsa-miR-3646, hsa-miR-483-5p, hsa-miR-6817-3p, hsa-miR-204-5p, hsa-miR-500b-3p, hsa-miR-6855-3p,
hsa-miR-493-3p, hsa-miR-499b-3p, hsa-miR-4530, hsa-miR-1268a, hsa-miR-548d-3p, hsa-miR-6788-5p, hsa-miR-6808-5p, hsa-miR-200a-3p, hsa-miR-149-3p, hsa-miR-154-3p, hsa-miR-675-5p, hsa-miR-5787, hsa-miR-6792-3p, hsa-let-7b-3p, hsa-miR-5589-5p, hsa-miR-454-3p, hsa-miR-935, hsa-miR-98-3p, hsa-miR-3616-5p, hsa-miR-548au-5p, hsa-miR-3668, hsa-miR-93-5p, hsa-miR-195-5p, hsa-miR-2113, hsa-miR-6794-5p,
hsa-let-7e-5p, hsa-miR-223-5p, hsa-miR-4712-3p, hsa-miR-6513-5p, hsa-miR-6830-5p, hsa-miR-1227-3p, hsa-miR-548u, hsa-let-7a-3p, hsa-miR-623, hsa-miR-3117-5p, hsa-miR-371b-5p, hsa-miR-1183, hsa-miR-6780a-5p, hsa-miR-616-5p, hsa-miR-142-5p, hsa-miR-3157-5p, hsa-miR-6893-3p, hsa-miR-3164, hsa-miR-10a-5p, hsa-miR-193b-3p, hsa-miR-585-3p, hsa-miR-573, hsa-miR-548ar-3p, hsa-miR-1323, hsa-miR-3155b,
hsa-miR-584-5p, hsa-let-7g-5p, hsa-miR-5011-5p, hsa-miR-5010-3p, hsa-miR-650, hsa-miR-3149, hsa-miR-362-3p, hsa-miR-450a-1-3p, hsa-miR-548as-5p, hsa-miR-30a-3p, hsa-miR-29c-3p, hsa-miR-6755-3p, hsa-miR-6510-5p, hsa-miR-335-5p, hsa-miR-3910, hsa-miR-497-3p, hsa-miR-425-5p, hsa-miR-4279, hsa-miR-4693-5p, hsa-miR-3118, hsa-miR-4801, hsa-miR-4270, hsa-miR-1277-5p, hsa-miR-4638-5p, hsa-miR-513c-5p,
hsa-miR-16-5p, hsa-let-7c-5p, hsa-miR-653-5p, hsa-miR-3689a-3p, hsa-let-7f-5p, hsa-miR-548c-3p, hsa-miR-3916, hsa-miR-3927-3p, hsa-miR-6825-5p, hsa-miR-557, hsa-miR-6764-5p, hsa-miR-2278, hsa-miR-19b-1-5p, hsa-miR-6804-5p, hsa-miR-3919, hsa-miR-6831-5p, hsa-miR-484, hsa-miR-30d-5p, hsa-miR-661, hsa-miR-487a-3p, hsa-miR-4659b-3p, hsa-miR-362-5p, hsa-miR-6507-3p, hsa-miR-5700, hsa-miR-6884-5p,
hsa-miR-421, hsa-miR-1207-5p, hsa-miR-374a-3p, hsa-miR-15b-5p, hsa-miR-302d-3p, hsa-miR-19a-3p, hsa-miR-3913-5p, hsa-miR-6516-5p, hsa-miR-145-5p, hsa-miR-548av-3p, hsa-miR-520e-3p, hsa-miR-100-3p, hsa-miR-324-3p, hsa-miR-4725-3p, hsa-miR-3609, hsa-miR-548e-5p, hsa-miR-602, hsa-miR-18a-5p, hsa-miR-6776-5p, hsa-miR-4695-3p, hsa-miR-4432, hsa-miR-125b-5p, hsa-miR-548aq-3p, hsa-miR-181b-2-3p, hsa-miR-8485,
hsa-miR-378a-3p, hsa-miR-4675, hsa-miR-107, hsa-miR-548aj-3p, hsa-miR-5581-5p, hsa-miR-548an, hsa-miR-3125, hsa-miR-33a-5p, hsa-miR-8075, hsa-miR-6856-3p, hsa-miR-499a-3p, hsa-miR-4469, hsa-miR-1255b-5p, hsa-miR-375-3p, hsa-miR-4271, hsa-miR-6779-5p, hsa-miR-500b-5p, hsa-miR-659-3p, hsa-miR-520h, hsa-miR-4257, hsa-let-7d-5p, hsa-miR-513a-5p, hsa-miR-559, hsa-miR-875-5p, hsa-miR-4999-3p,
hsa-miR-619-5p, hsa-miR-520g-3p, hsa-let-7f-1-3p, hsa-miR-2110, hsa-miR-6887-5p, hsa-miR-548i, hsa-miR-548f-3p, hsa-miR-212-3p, hsa-miR-526b-3p, hsa-let-7b-5p, hsa-miR-4287, hsa-miR-548d-5p, hsa-miR-6867-3p, hsa-miR-920, hsa-miR-6134, hsa-miR-548h-3p, hsa-miR-30d-3p, hsa-miR-5190, hsa-miR-4723-3p, hsa-miR-548ap-5p, hsa-miR-548ae-3p, hsa-miR-215-5p, hsa-miR-26a-5p, hsa-miR-329-3p, hsa-miR-548y,
hsa-miR-634, hsa-miR-377-3p, hsa-miR-4289, hsa-miR-3136-5p, hsa-miR-4679, hsa-miR-6856-5p, hsa-miR-548x-3p, hsa-miR-184, hsa-miR-548ab, hsa-miR-27b-5p, hsa-miR-93-3p, hsa-miR-512-5p, hsa-miR-4731-3p, hsa-miR-548bb-3p, hsa-miR-654-5p, hsa-miR-761, hsa-miR-4295, hsa-miR-200c-5p, hsa-miR-3123, hsa-miR-216a-3p, hsa-miR-30a-5p, hsa-miR-1272, hsa-miR-548t-5p, hsa-miR-19b-3p, hsa-miR-6085,
hsa-miR-199a-3p, hsa-miR-3144-3p, hsa-miR-29b-3p, hsa-miR-7111-3p, hsa-miR-26b-5p, hsa-miR-1322, hsa-miR-494-3p, hsa-miR-548aq-5p, hsa-miR-143-3p, hsa-miR-4528, hsa-miR-556-5p, hsa-miR-607, hsa-miR-1228-5p, hsa-miR-561-5p, hsa-miR-4778-5p, hsa-miR-6731-5p, hsa-miR-342-3p, hsa-miR-6893-5p, hsa-miR-106a-3p, hsa-miR-31-5p, hsa-miR-4494, hsa-miR-2115-3p, hsa-miR-6857-5p, hsa-miR-17-3p, hsa-miR-4741,
hsa-miR-302a-5p, hsa-miR-511-3p, hsa-miR-4451, hsa-miR-548a-3p, hsa-miR-106a-5p, hsa-miR-214-3p, hsa-miR-4652-3p, hsa-miR-196b-5p, hsa-miR-32-5p, hsa-miR-600, hsa-miR-92b-3p, hsa-miR-548ac, hsa-miR-6810-5p, hsa-miR-6758-5p, hsa-miR-3674, hsa-miR-3191-3p, hsa-miR-4322, hsa-miR-6769b-3p, hsa-miR-376a-2-5p, hsa-miR-1915-3p, hsa-miR-663a, hsa-miR-3185, hsa-miR-194-3p, hsa-miR-449b-3p, hsa-miR-586,
hsa-miR-4684-5p, hsa-miR-129-5p, hsa-miR-1262, hsa-miR-7162-3p, hsa-miR-25-5p, hsa-miR-4452, hsa-miR-670-3p, hsa-miR-103a-3p, hsa-miR-6847-5p, hsa-miR-455-3p, hsa-miR-526b-5p, hsa-miR-7161-5p, hsa-miR-548av-5p, hsa-miR-3605-5p, hsa-miR-4505, hsa-miR-101-3p, hsa-miR-4253, hsa-miR-30c-5p, hsa-miR-499b-5p, hsa-miR-6798-5p, hsa-miR-197-3p, hsa-miR-6832-5p, hsa-miR-6859-5p, hsa-miR-505-5p, hsa-miR-7854-3p,
hsa-miR-8074, hsa-miR-4732-5p, hsa-miR-25-3p, hsa-miR-34c-3p, hsa-miR-6780b-5p, hsa-miR-3178, hsa-miR-34b-5p, hsa-miR-3926, hsa-miR-137-3p, hsa-miR-877-3p, hsa-miR-6883-5p, hsa-miR-4768-3p, hsa-miR-3934-3p, hsa-miR-5688, hsa-miR-6081, hsa-miR-3936, hsa-miR-6499-5p, hsa-miR-371a-3p, hsa-miR-6499-3p, hsa-miR-582-5p, hsa-miR-548h-5p, hsa-miR-1200, hsa-miR-218-2-3p, hsa-miR-3675-5p, hsa-miR-196a-5p,
hsa-let-7i-5p, hsa-miR-8087, hsa-miR-6786-3p, hsa-miR-7154-3p, hsa-miR-6835-3p, hsa-miR-361-5p, hsa-miR-548ar-5p, hsa-miR-765, hsa-miR-4311, hsa-miR-593-3p, hsa-miR-324-5p, hsa-miR-4420, hsa-miR-4426, hsa-miR-6805-3p, hsa-miR-29b-2-5p, hsa-miR-4708-5p, hsa-miR-208b-5p, hsa-miR-940, hsa-miR-3977, hsa-miR-222-3p, hsa-miR-514b-5p, hsa-miR-143-5p, hsa-miR-5693, hsa-miR-381-3p, hsa-miR-30c-2-3p,
hsa-miR-4433a-3p, hsa-miR-206, hsa-miR-4763-3p, hsa-miR-6768-3p, hsa-miR-760, hsa-miR-4298, hsa-miR-6820-3p, hsa-miR-122b-5p, hsa-miR-4803, hsa-miR-4795-5p, hsa-miR-635, hsa-miR-30b-5p, hsa-miR-769-5p, hsa-miR-148a-3p, hsa-miR-3190-5p, hsa-miR-8068, hsa-miR-4731-5p, hsa-miR-7-2-3p, hsa-miR-15a-5p, hsa-miR-18b-3p, hsa-miR-3148, hsa-miR-4691-5p, hsa-miR-34a-5p, hsa-miR-3122, hsa-miR-92a-3p,
hsa-miR-4709-5p, hsa-miR-7152-3p, hsa-miR-218-5p, hsa-miR-6734-3p, hsa-miR-4685-3p, hsa-miR-506-5p, hsa-miR-134-5p, hsa-miR-1233-5p, hsa-miR-548b-5p, hsa-miR-1972, hsa-miR-302c-3p, hsa-miR-6077, hsa-miR-603, hsa-miR-5691, hsa-miR-548e-3p, hsa-miR-520c-3p, hsa-miR-1268b, hsa-miR-4723-5p, hsa-miR-126-5p, hsa-miR-766-3p, hsa-miR-887-5p, hsa-miR-6814-5p, hsa-miR-3666, hsa-miR-3941, hsa-miR-4441,
hsa-miR-1302, hsa-miR-507, hsa-miR-6720-5p, hsa-miR-6876-3p, hsa-miR-548am-3p, hsa-miR-4666a-3p, hsa-miR-3155a, hsa-miR-5586-3p, hsa-miR-3689b-3p, hsa-miR-4286, hsa-miR-183-5p, hsa-miR-4438, hsa-miR-548n, hsa-miR-33b-5p, hsa-miR-7-1-3p, hsa-miR-208a-5p, hsa-miR-6746-5p, hsa-miR-29a-3p, hsa-miR-370-3p, hsa-miR-9-3p, hsa-miR-4297, hsa-miR-4711-5p, hsa-miR-367-3p, hsa-miR-744-5p, hsa-miR-3159,
hsa-miR-802, hsa-miR-759, hsa-miR-23a-3p, hsa-miR-655-5p, hsa-miR-6773-3p, hsa-miR-615-3p, hsa-miR-1343-5p, hsa-miR-34c-5p, hsa-miR-520d-3p, hsa-miR-203a-3p, hsa-miR-4439, hsa-miR-141-5p, hsa-miR-6795-5p, hsa-miR-183-3p, hsa-miR-6799-5p, hsa-miR-5698, hsa-miR-100-5p, hsa-miR-512-3p, hsa-miR-665, hsa-miR-548o-5p, hsa-miR-6798-3p, hsa-miR-548z, hsa-miR-372-3p, hsa-miR-3689c, hsa-miR-6846-3p,
hsa-miR-548j-5p, hsa-miR-6829-3p, hsa-miR-4784, hsa-miR-7110-3p, hsa-miR-451a, hsa-miR-30e-5p, hsa-miR-498-5p, hsa-miR-4652-5p, hsa-miR-377-5p, hsa-miR-3150b-3p, hsa-miR-1279, hsa-miR-8054, hsa-miR-340-5p, hsa-miR-331-3p, hsa-miR-4770, hsa-miR-1244, hsa-miR-185-3p, hsa-miR-4478, hsa-miR-373-5p, hsa-miR-4466, hsa-miR-561-3p, hsa-miR-3619-5p, hsa-miR-1255a, hsa-miR-889-3p, hsa-miR-6813-5p,
hsa-miR-495-3p, hsa-miR-2467-3p, hsa-miR-30c-1-3p, hsa-miR-190a-3p, hsa-miR-186-3p, hsa-miR-449c-5p, hsa-miR-555, hsa-miR-4645-3p, hsa-miR-8085, hsa-miR-1278, hsa-miR-7849-3p, hsa-miR-6506-5p, hsa-miR-548ad-5p, hsa-miR-4422, hsa-miR-4647, hsa-miR-138-5p, hsa-miR-5197-5p, hsa-miR-24-3p, hsa-miR-5000-5p, hsa-miR-7113-3p, hsa-miR-423-5p, hsa-miR-548s, hsa-miR-454-5p, hsa-miR-5699-3p, hsa-miR-5591-5p,
hsa-miR-653-3p, hsa-miR-23b-3p, hsa-miR-302b-3p, hsa-miR-5692a, hsa-miR-1226-3p, hsa-miR-142-3p, hsa-miR-6862-5p, hsa-miR-4667-3p, hsa-miR-320b, hsa-miR-1248, hsa-miR-6086, hsa-miR-6869-5p, hsa-miR-4709-3p, hsa-miR-4489, hsa-miR-520b-3p, hsa-miR-6842-3p, hsa-miR-4255, hsa-miR-4430, hsa-miR-27a-5p, hsa-miR-4296, hsa-miR-7977, hsa-miR-323a-3p, hsa-miR-149-5p, hsa-miR-5582-5p, hsa-miR-373-3p,
hsa-miR-548c-5p, hsa-miR-6778-5p, hsa-miR-3127-3p, hsa-miR-2682-5p, hsa-miR-1470, hsa-miR-4324, hsa-miR-3612, hsa-miR-129-2-3p, hsa-miR-7703, hsa-miR-6888-5p, hsa-miR-3929, hsa-miR-5003-5p, hsa-miR-339-5p, hsa-miR-125a-5p, hsa-miR-7106-5p, hsa-miR-6777-3p, hsa-miR-548w, hsa-miR-6845-3p, hsa-miR-6757-5p, hsa-miR-4797-5p, hsa-miR-4796-3p, hsa-miR-6826-3p, hsa-miR-3133, hsa-miR-6867-5p, hsa-miR-6859-3p,
hsa-miR-128-3p, hsa-miR-181a-5p, hsa-miR-6090, hsa-miR-516a-5p, hsa-miR-4668-5p, hsa-miR-4761-3p, hsa-miR-548am-5p, hsa-miR-139-5p, hsa-miR-125a-3p, hsa-miR-6818-3p, hsa-miR-548ak, hsa-miR-6894-5p, hsa-miR-4701-3p, hsa-miR-545-5p, hsa-miR-8079, hsa-miR-4659a-3p, hsa-miR-1238-5p, hsa-miR-4421, hsa-miR-4793-3p, hsa-miR-624-3p, hsa-miR-124-3p, hsa-miR-4261, hsa-miR-652-3p, hsa-miR-4650-5p, hsa-miR-135a-5p,
hsa-miR-4778-3p, hsa-miR-8062, hsa-miR-3658, hsa-miR-6858-5p, hsa-miR-4692, hsa-miR-6808-3p, hsa-miR-532-3p, hsa-miR-4779, hsa-miR-548ah-5p, hsa-miR-6759-5p, hsa-miR-4699-3p, hsa-miR-6073, hsa-miR-520a-5p, hsa-let-7a-5p, hsa-miR-5580-3p, hsa-miR-4283, hsa-miR-29b-1-5p, hsa-miR-34a-3p, hsa-miR-6754-5p, hsa-miR-7846-3p, hsa-miR-1294, hsa-miR-4501, hsa-miR-135b-5p, hsa-miR-548k, hsa-miR-122-5p,
hsa-miR-6512-3p, hsa-miR-6791-3p, hsa-miR-660-3p, hsa-miR-548ae-5p, hsa-miR-224-5p, hsa-miR-508-5p, hsa-miR-4724-5p, hsa-miR-889-5p, hsa-miR-4789-3p, hsa-miR-3183, hsa-miR-1307-3p, hsa-miR-3671, hsa-miR-221-3p, hsa-miR-6726-5p, hsa-miR-519a-3p, hsa-miR-3135b, hsa-miR-215-3p, hsa-miR-4648, hsa-miR-519d-3p, hsa-miR-4689, hsa-miR-383-3p, hsa-miR-4514, hsa-miR-450a-2-3p, hsa-miR-504-3p, hsa-miR-519c-3p,
hsa-miR-939-5p, hsa-miR-4284, hsa-miR-4524a-3p, hsa-miR-3194-3p, hsa-miR-3150a-3p, hsa-miR-3129-5p, hsa-miR-198, hsa-miR-3157-3p, hsa-miR-6873-3p, hsa-miR-199b-3p, hsa-miR-3162-3p, hsa-miR-3144-5p, hsa-miR-521, hsa-miR-4739, hsa-miR-4513, hsa-miR-766-5p, hsa-miR-6756-3p, hsa-miR-181d-5p, hsa-miR-4786-5p, hsa-miR-301b-3p, hsa-miR-30e-3p, hsa-miR-622, hsa-miR-219a-2-3p, hsa-miR-3943, hsa-miR-150-3p,
hsa-miR-548v, hsa-miR-4635, hsa-miR-192-5p, hsa-miR-5680, hsa-miR-4500, hsa-miR-302e, hsa-miR-181b-3p, hsa-miR-3614-3p, hsa-miR-6748-5p, hsa-miR-4789-5p, hsa-miR-6507-5p, hsa-miR-7-5p, hsa-miR-6793-5p, hsa-miR-4484, hsa-miR-98-5p, hsa-miR-550a-3p, hsa-miR-7160-5p, hsa-miR-548au-3p, hsa-miR-668-3p, hsa-miR-8080, hsa-miR-187-5p, hsa-miR-423-3p, hsa-miR-144-3p, hsa-miR-21-5p, hsa-miR-548bb-5p,
hsa-miR-28-5p, hsa-miR-4299, hsa-miR-185-5p, hsa-miR-6771-3p, hsa-miR-92a-1-5p, hsa-miR-130b-3p, hsa-miR-4252, hsa-miR-148a-5p, hsa-miR-4301, hsa-miR-6765-5p, hsa-miR-6736-5p, hsa-miR-4510, hsa-miR-3973, hsa-miR-3124-3p, hsa-miR-6785-5p, hsa-miR-4517, hsa-miR-4688, hsa-miR-1324, hsa-miR-6716-5p, hsa-miR-6796-5p, hsa-miR-155-5p, hsa-miR-320a-3p, hsa-miR-296-3p, hsa-miR-6840-3p, hsa-miR-6742-3p,
hsa-miR-19b-2-5p, hsa-miR-4691-3p, hsa-miR-4300, hsa-miR-6774-5p, hsa-miR-891a-3p, hsa-miR-4677-3p
